# folic acid transport

Organism: Canis lupus familiaris
Source: Gene Ontology annotations
Aspect: biological process
Evidence codes: IBA biological aspect of ancestor; IEA electronic annotation; ISS sequence or structural similarity

The directed movement of folic acid (pteroylglutamic acid) into, out of or within a cell, or between cells, by means of some agent such as a transporter or pore. Folic acid is widely distributed as a member of the vitamin B complex and is essential for the synthesis of purine and pyrimidines.

Genes annotated directly (5):
- A0A8I3MHS7: involved in, IBA
- A0A8I3N5K8: involved in, IBA
- LOC476816 (folate receptor beta): involved in, IBA
- LOC609612 (folate receptor alpha): involved in, IBA; IEA
- SLC46A1 (solute carrier family 46 member 1): involved in, IEA

Shown not to apply (1):
- PDPN (podoplanin): involved in, ISS

Further genes annotated to more specific terms (2):
ABCC5, SLC19A1

Identifier: GO:0015884
Synonyms: folate transport; vitamin B9 transport; vitamin M transport
Parent terms: is a dicarboxylic acid transport; is a vitamin transport; is a modified amino acid transport
Child terms with annotated genes: folate transmembrane transport (3)
